Organism: Homo sapiens
Source: Gene Ontology annotations
Aspect: biological process
Evidence codes: IEA electronic annotation

Genes annotated directly (1):
- SMAD7 (SMAD family member 7): involved in, IEA

GO term: positive regulation of chondrocyte hypertrophy
Any process that activates or increases the frequency, rate or extent of chondrocyte hypertrophy.
Identifier: GO:1903043
Synonyms: up regulation of chondrocyte hypertrophy; up-regulation of chondrocyte hypertrophy; upregulation of chondrocyte hypertrophy
Parent terms: is a positive regulation of cell growth; is a positive regulation of developmental growth; is a positive regulation of chondrocyte development; is a regulation of chondrocyte hypertrophy
Regulates: positively regulates chondrocyte hypertrophy
